Transcription factor: TBPL1 (TATA-box binding protein like 1)
Species: Homo sapiens
Database: ChEA3 tissue library, lymphatic
Content: genes co-expressed with the factor in samples of this tissue

Co-expressed genes (300):
SRP19 ATG5 KBTBD3 CCNC SELENOT ANAPC10 HACL1 MEAF6 MOB4 PRKAA1 COMMD8 BZW1 LYPLA1 TSNAX COMMD10 SRP54 DEGS1 CCDC126 NAT1 ELOVL5 EIF5A2 TMEM242 SPCS1 HPF1 PYURF
TVP23B SDAD1P1 TRMT10C SHLD3 MRPS14 SDHAF4 TMEM68 MRPS35 CRIPT GSKIP TMEM218 TSTD1 RCHY1 ISCA2 RLN2 UBE2V2 DHRS7 HINT1 AMMECR1 GTF2F2 MRPL13 PPP2R3C UQCC6 ARL6IP5 YARS2
SFR1 IFT25 C1D ZG16B PLGRKT ORC5 ZCCHC10 CGRRF1 GTF2H2C_2 MED19 CYP4F62P DCUN1D5 RDH11 KRT10-AS1 OTUD6B SKP1 MRPL49 ARL6 OSTM1 KATNA1 YWHAQ TCP1 PET117 SNRNP27 PRKACB
GNG5 NDUFB3 PSMD10 REEP5 COPS4 VTA1 ATP5PB CHAC2 CHCHD1 MRPL50 ZNF613 MICU2 ANKRD13C MSL3B TMEM135 ENOPH1 PCMT1 MRPL19 DCTPP1 DBI PMPCB RPA3 MYL12B TMED4 CCNDBP1
ATP6V1D H3-3B PGM2 RSPH9 CATSPER2P1 FRG1BP COPS3 EEF1E1 PEX2 ELMOD2 STMP1 EXOSC3 ZNF30 VPS37A EEF1AKMT2 EXOSC1 ACTG1P21 PMS2P4 CMC2 SNRNP48 PSMB1 ATP23 RPL18P13 NUP54 SPIN2B
MZT1 LDAH ETFA SRP14 DUSP12 EIF4E RHNO1 PRORP GTF2E1 UBTFL9 TSEN15 GHITM RBX1 ACTR10 LAMTOR3 STARD3NL NDUFB6 UBE2D3 MRPL48 ANO7 RNASEK-C17orf49 SUB1 OSTC RLN1 NUDT2
POLR2K MYCBP POP4 PSMC6 ACTBP2 RAN GTF2H1 MRPL57 TRIM68 TIGAR RPF1 PSMA1 GLO1 BNIP1 METTL23 GNPDA2 UPRT CNOT7 JAGN1 MED7 POLR2G SRP9 ARFGAP3 ACTR6 SUCLA2
SNRPG YTHDF2 TSPYL1 RBM45 SNRPD3 SMAP1 DNAJC19 ATP6V1G1 C17orf75 PSMD8 SDHAF2 ATP5F1A RP11-1084J3.1 SNX14 ZUP1 HMGCR FDFT1 SUMO2 COMMD2 TRAPPC4 ERGIC2 COQ10B C1GALT1C1 PRELID3B LY6G5C
ZNF16 ING3 SVIP RAB6D NXT1 GTF2A2 PSMA6 GDAP1 OSTF1 MED30 PPIL3 CASKIN1 DENND10 ZCRB1 BCAP29 DPH6 PSMA5 NUFIP1 GABARAPL2 CENPQ SF3B6 CAAP1 JPT1 UBE2G1 RAP1B
TXNDC9 BOLA2 BTF3L4P2 FSBP ORMDL2 MYL12A RABIF NDUFC1 ZNHIT3 MAPDA NDUFC2 DPY30 SDF2 C9orf85 TTC9C ARL8B TMEM41B FIBP SLC25A35 BUB3 PSMA4 AL022067.1 SLC33A1 DSTNP2 STRAP
FAR2P3 GTF3C6 NDRG3 TMEM126A TMBIM4 DERL2 GIN1 SLC71A1 RAB6C MRPS23 STX19 SFT2D1 IMMP1L PPCS SPRTN YEATS4 PDHX SS18L2 ERP44 SERP1 MIX23 RP11-209A2.1 NUDCD2 GLOD4 ABT1
MRPS7 TAF9B STEAP1 RPP30 PRMT6 RABL3 CAPZA1 XRCC4 RAE1 SKA2 ZNF287 CNBP AK6 ALKBH1 UEVLD EIPR1 HMGB1P24 PMS2P5 DYNLT2B SELENOF ATP6V0E1 DYNC1LI1 IER3IP1 TSG101 C14orf119
